Thrombocytopenic Purpura
Mus musculus, Rat Genome Database disease ontology annotations

Any form of purpura in which the PLATELET COUNT is decreased. Many forms are thought to be caused by immunological mechanisms.

Identifier: DOID:9005876
Synonyms: Thrombocytopenic Purpuras; Thrombopenic Purpura; Thrombopenic Purpuras
Parent terms: is a immune system disease; is a purpura; is a Thrombotic Microangiopathies
Child terms with annotated genes: thrombotic thrombocytopenic purpura (12); autoimmune thrombocytopenic purpura (34); Drug-Induced Immune Thrombocytopenia (10)
Evidence codes: IDA direct assay; IMP mutant phenotype; ISO sequence orthology

Genes annotated directly (4):
- Gp9 (glycoprotein 9 platelet): ISO PMID:23103637
- Itga2b (integrin alpha 2b): IDA PMID:11493456
- Itgb3 (integrin beta 3): IMP PMID:11493456; ISO PMID:8565280
- Vwf (Von Willebrand factor): ISO PMID:14727254

Further genes annotated to more specific terms (48):
Ptpn22, Ap3b1, Dnmt3a, Proc, Gstt1, Il1b, Ikzf1, Lrba, Fas, Pecam1, Dock8, H2-Ab1, Il18, Thbd, Fcgr4, Tnfrsf13b, Dpyd, Socs1, Gp1ba, Cd40lg, Mir130a, Il10, Cd86, Il1a, Dnmt3b,
Nfkb1, Cd36, F3, Il1rn, Fcgr2b, Mir409, Fcgr3, Cd40, Alb, Adamts13, Plat, Cfi, Abcc2, Pf4, H2-Eb1, Cd46, Tfpi, Tgfb1, Ap4m1, Pkd1, Gstm1, Il2, Il4
